# CD69

Organism: Homo sapiens
Source: miEAA, miRTarBase mature

microRNAs (4):
- hsa-miR-92b-3p
- hsa-miR-335-5p
- hsa-miR-32-5p
- hsa-miR-92a-3p
